Organism: Macaca mulatta
Source: Gene Ontology annotations
Aspect: biological process
Evidence codes: IEA electronic annotation

Genes annotated directly (1):
- CLU (clusterin): involved in, IEA

GO term: immune complex clearance
A process directed at removing immune complexes from the body. Immune complexes are clusters of antibodies bound to antigen, to which complement may also be fixed, and which may precipitate or remain in solution.
Identifier: GO:0002434
Parent terms: is a immune effector process
